GO term: Golgi trans cisterna
Species: Danio rerio
Database: Gene Ontology annotations
Description: The Golgi cisterna farthest from the endoplasmic reticulum; the final processing compartment through which proteins pass before exiting the Golgi apparatus; the compartment in which N-linked protein glycosylation is completed.
Identifier: GO:0000138
Parent terms: is a Golgi cisterna
Aspect: cellular component
Evidence codes: ISS sequence or structural similarity

Genes annotated directly (1):
- yipf6 (Yip1 domain family, member 6): located in, ISS
